Organism: Homo sapiens
Source: Harmonizome dataset MiRTarBase microRNA Targets
Set type: microRNA
Association: target gene-microRNA associations from low-throughput or high-throughput microRNA targeting studies
Measurement: association by data aggregation

Genes (146):
ABCF2 AGTPBP1 ANO8 APPL1 ARGLU1 ARRDC4 ASAP1 ATOSA ATXN1 BCAT1 BCAT2 BCL11A BCL11B BCL2L11 BICD2 BTBD2 CCNE2 CCT6A CDC27 CEP20 CFAP263 CNEP1R1 CPEB4 CREB5 CRKL
DNAJB12 DNAJB9 DOCK9 DSC3 DST E2F3 EDEM1 ERBIN ERGIC2 EXOC5 FBXO28 FGF2 FOXN2 GATAD2B GFPT2 GOLGA3 GOLGA8A GOLGA8B GPBP1L1 GRAMD4 H3-3B HAT1 HBS1L HIVEP1 HMGCR
HYCC2 IKZF4 INSIG1 ITGA6 ITGAV ITM2B ITPR1 ITPRID2 KAT2B KLHL42 KMT5B LHFPL2 LIN54 LIN7C MCOLN2 MDM2 MED19 MFF MFHAS1 MIER3 MIS12 MORC3 MPP7 MRPL17 MTF1
MYCBP MYO5A NEFL NEO1 NHSL1 NR3C1 NUFIP2 NUP43 NUS1 OSBPL8 OTULIN PAXIP1 PCTP PHLPP2 PIP5K1C PLEKHA1 PPCS PPP1R12C PRCP PRMT5 PRPF40A PTGES2 PUS7 RBFOX2 RGS17
RHPN2 RNF141 RPE65 RPLP1 SAMD8 SBNO2 SETD7 SHCBP1 SIK1 SLC25A32 SLC37A3 SLC39A6 SLC45A3 SLC7A11 SLX4 SPATA2 SPRYD4 STYX SYBU SYNJ1 TENT4A TEX2 TMF1 TNRC6B TRIM36
TRIO TSC1 TULP4 TXLNA UBE2Q2 UBE2W UBE2Z UGP2 USP21 USP45 UVRAG VCPKMT VPS4B YWHAH ZDHHC5 ZFC3H1 ZHX1 ZNF398 ZNF594 ZSCAN12 ZXDA

Gene list: hsa-miR-32-5p
Link: http://mirtarbase.mbc.nctu.edu.tw/php/detail.php?mirtid=MIRT000982
